Organism: Homo sapiens
Source: TransmiR v3, ChIP-seq

Level 1: binding at a predicted promoter (7):
hsa-mir-7-3, hsa-mir-3978, hsa-mir-12136, hsa-mir-570, hsa-mir-4773-2, hsa-mir-652, hsa-mir-4750

Level 2: binding at a promoter supported by high-throughput data (8):
hsa-mir-1306, hsa-mir-6846, hsa-mir-647, hsa-mir-3618, hsa-mir-1914, hsa-mir-340, hsa-mir-4485, hsa-mir-6816

Transcription factor: ZNF584 (zinc finger protein 584)
